microRNA set: 1-phosphatidylinositol-3-kinase regulator activity (GO:0046935)
Species: Mus musculus
Database: miEAA, GO Annotations indirect mature

microRNAs (41):
- mmu-miR-425-5p
- mmu-miR-466f-3p
- mmu-miR-329-3p
- mmu-miR-466l-3p
- mmu-miR-297a-5p
- mmu-miR-1198-5p
- mmu-miR-483-5p
- mmu-miR-381-3p
- mmu-miR-340-5p
- mmu-miR-344f-3p
- mmu-miR-155-5p
- mmu-miR-19b-3p
- mmu-miR-155-3p
- mmu-miR-466l-5p
- mmu-miR-873a-5p
- mmu-miR-669f-3p
- mmu-miR-9-5p
- mmu-miR-103-3p
- mmu-miR-3095-5p
- mmu-miR-466m-3p
- mmu-miR-3078-5p
- mmu-miR-208a-5p
- mmu-miR-362-3p
- mmu-miR-466i-3p
- mmu-miR-878-5p
- mmu-miR-15a-5p
- mmu-miR-126a-3p
- mmu-miR-26a-5p
- mmu-miR-466k
- mmu-miR-17-5p
- mmu-miR-301a-3p
- mmu-miR-669b-5p
- mmu-miR-223-3p
- mmu-miR-466o-3p
- mmu-miR-122-5p
- mmu-miR-301b-3p
- mmu-miR-466d-5p
- mmu-miR-539-3p
- mmu-miR-5101
- mmu-miR-124-3p
- mmu-miR-466i-5p
